electron transport chain
Homo sapiens, Gene Ontology annotations

A process in which a series of electron carriers operate together to transfer electrons from donors to any of several different terminal electron acceptors.

Identifier: GO:0022900
Parent terms: is a generation of precursor metabolites and energy
Child terms with annotated genes: respiratory electron transport chain (95); P450-containing electron transport chain (3)
Aspect: biological process
Evidence codes: IBA biological aspect of ancestor; IDA direct assay; IEA electronic annotation; NAS non-traceable author statement; TAS traceable author statement

Genes annotated directly (9):
- DHRS2 (dehydrogenase/reductase 2): involved in, IDA PMID:16685466
- CYB561 (cytochrome b561): involved in, NAS PMID:7559396; NAS PMID:7980462
- PDIA5 (protein disulfide isomerase family A member 5): involved in, TAS PMID:7556671
- FDX2 (ferredoxin 2): involved in, IBA
- POR (cytochrome p450 oxidoreductase): involved in, IDA PMID:10048323; IDA PMID:2513880
- ENOX2 (ecto-NOX disulfide-thiol exchanger 2): involved in, IDA PMID:11888291
- NDOR1 (NADPH dependent diflavin oxidoreductase 1): involved in, IDA PMID:10625700; IDA PMID:12631275; IDA PMID:15900210
- ETFDH (electron transfer flavoprotein dehydrogenase): involved in, IDA PMID:12049629; IDA PMID:8306995; IEA; IBA
- FDX1 (ferredoxin 1): involved in, IBA

Genes annotated directly: involved in, IEA (5):
- NDUFS4 (NADH:ubiquinone oxidoreductase subunit S4)
- MT-CO2 (mitochondrially encoded cytochrome c oxidase II)
- SDHA (succinate dehydrogenase complex flavoprotein subunit A)
- WDR93 (WD repeat domain 93)
- NDUFB3 (NADH:ubiquinone oxidoreductase subunit B3)

Further genes annotated to more specific terms (90):
UQCRC1, SDHC, NDUFA12, NDUFAB1, NDUFB4, COX8C, NDUFA11, NDUFB5, SDHAF2, NDUFC2-KCTD14, COXFA4, NDUFS2, MT-ND5, PPARGC1A, MT-ND6, UQCRB, SLC25A51, NDUFS8, MT-ND4L, UQCRFS1, COX4I1, NDUFA9, COX5A, PINK1, UQCRFS1P1,
NDUFS5, COX7B2, UQCC3, MT-ND1, NDUFC2, UQCRC2, NDUFV1, NDUFA7, CYC1, COX6A1, COX6C, COX6A2, NDUFB9, NDUFV2, MT-CYB, COX7A2, ETFA, SDHB, NDUFS6, NDUFB6, PLEC, NDUFA5, NDUFS7, COX7A2L, MT-ND2,
CYCS, NDUFA10, NDUFB8, NDUFB10, NDUFA1, UQCRH, NDUFB1, NDUFS1, NDUFA3, MT-ND3, COX7A1, HCCS, MT-CO1, COX7B, COX7C, COX8A, NDUFA8, COX5B, SDHD, DGUOK, NDUFB2, NDUFV3, MT-ND4, NDUFAF1, COX4I2,
MT-CO3, NDUFB7, UQCR11, ETFB, COX6B1, NDUFC1, UQCRHL, NDUFS3, COX7A2P2, VPS54, AIFM2, NDUFA2, UQCR10, NDUFA6, UQCRQ
